microRNA set: GO0042761 very long chain fatty acid biosynthetic process
Species: Mus musculus
Database: miEAA, miRWalk GO mature

microRNAs (12):
mmu-miR-124-3p, mmu-miR-136-5p, mmu-miR-149-5p, mmu-miR-15a-5p, mmu-miR-181a-5p, mmu-miR-190a-5p, mmu-miR-219a-5p, mmu-miR-297a-5p, mmu-miR-340-5p, mmu-miR-34b-5p, mmu-miR-425-5p, mmu-miR-9-5p
